Human poliovirus 3 P2-X
Homo sapiens, Enrichr library Virus-Host PPI P-HIPSTer 2020

Set type: human proteins that interact, or are predicted to interact, with a virus or viral protein
Resource: http://phipster.org/

Genes (28):
- ATM (ATM serine/threonine kinase)
- ATP5F1B (ATP synthase F1 subunit beta)
- BRCA1 (BRCA1 DNA repair associated)
- CLPB (ClpB family mitochondrial disaggregase)
- FN1 (fibronectin 1)
- GRB2 (growth factor receptor bound protein 2)
- MCM7 (minichromosome maintenance complex component 7)
- PAICS (phosphoribosylaminoimidazole carboxylase and phosphoribosylaminoimidazolesuccinocarboxamide synthase)
- PSMC1 (proteasome 26S subunit, ATPase 1)
- PVR (PVR cell adhesion molecule)
- RAD23B (RAD23 nucleotide excision repair protein B)
- SFN (stratifin)
- SRC (SRC proto-oncogene, non-receptor tyrosine kinase)
- STAT1 (signal transducer and activator of transcription 1)
- STAT3 (signal transducer and activator of transcription 3)
- TAP2 (transporter 2, ATP binding cassette subfamily B member)
- TERF1 (telomeric repeat binding factor 1)
- TERF2 (telomeric repeat binding factor 2)
- TK1 (thymidine kinase 1)
- UBC (ubiquitin C)
- UBD (ubiquitin like modifier D)
- VCP (valosin containing protein)
- YWHAB (tyrosine 3-monooxygenase/tryptophan 5-monooxygenase activation protein beta)
- YWHAE (tyrosine 3-monooxygenase/tryptophan 5-monooxygenase activation protein epsilon)
- YWHAG (tyrosine 3-monooxygenase/tryptophan 5-monooxygenase activation protein gamma)
- YWHAH (tyrosine 3-monooxygenase/tryptophan 5-monooxygenase activation protein eta)
- YWHAQ (tyrosine 3-monooxygenase/tryptophan 5-monooxygenase activation protein theta)
- YWHAZ (tyrosine 3-monooxygenase/tryptophan 5-monooxygenase activation protein zeta)
